Mosaic trisomy 9
Homo sapiens, Enrichr library Rare Diseases AutoRIF Gene Lists

Set type: genes associated with a disease
Resource: https://amp.pharm.mssm.edu/geneshot/

Genes (12):
- CHIA (chitinase acidic)
- MOS (MOS proto-oncogene, serine/threonine kinase)
- JAK2 (Janus kinase 2)
- CDKN2A (cyclin dependent kinase inhibitor 2A)
- TBX1 (T-box transcription factor 1)
- UBC (ubiquitin C)
- ABO (ABO, alpha 1-3-N-acetylgalactosaminyltransferase and alpha 1-3-galactosyltransferase)
- GALT (galactose-1-phosphate uridylyltransferase)
- CRKL (CRK like proto-oncogene, adaptor protein)
- CGA (glycoprotein hormones, alpha polypeptide)
- HEYL (hes related family bHLH transcription factor with YRPW motif like)
- PAX3 (paired box 3)
